Organism: Homo sapiens
Source: Harmonizome dataset GeneRIF Biological Term Annotations
Set type: biological term
Association: gene-biological term associations from literature-supported statements describing functions of genes
Measurement: association by literature curation

Genes (38):
- ICAM1 (intercellular adhesion molecule 1)
- GSK3B (glycogen synthase kinase 3 beta)
- APC (APC regulator of Wnt signaling pathway)
- EP300 (EP300 lysine acetyltransferase)
- TERT (telomerase reverse transcriptase)
- MPO (myeloperoxidase)
- AKT1 (AKT serine/threonine kinase 1)
- GPC3 (glypican 3)
- MDM2 (MDM2 proto-oncogene)
- FASLG (Fas ligand)
- PTCH1 (patched 1)
- TLR4 (toll like receptor 4)
- SHH (sonic hedgehog signaling molecule)
- CDKN1B (cyclin dependent kinase inhibitor 1B)
- NOTCH2 (notch receptor 2)
- CCND1 (cyclin D1)
- PIK3CA (phosphatidylinositol-4,5-bisphosphate 3-kinase catalytic subunit alpha)
- SFRP1 (secreted frizzled related protein 1)
- HGF (hepatocyte growth factor)
- EPHB4 (EPH receptor B4)
- HMOX1 (heme oxygenase 1)
- ABL1 (ABL proto-oncogene 1, non-receptor tyrosine kinase)
- CTNNB1 (catenin beta 1)
- LIN28B (lin-28 RNA binding posttranscriptional regulator B)
- IGF2 (insulin like growth factor 2)
- PCNA (proliferating cell nuclear antigen)
- RASSF1 (Ras association domain family member 1)
- MT1G (metallothionein 1G)
- KMT2D (lysine methyltransferase 2D)
- BIRC5 (baculoviral IAP repeat containing 5)
- YAP1 (Yes1 associated transcriptional regulator)
- KMT2C (lysine methyltransferase 2C)
- HTATIP2 (HIV-1 Tat interactive protein 2)
- TP53 (tumor protein p53)
- SALL4 (spalt like transcription factor 4)
- JAG1 (jagged canonical Notch ligand 1)
- AFP (alpha fetoprotein)
- SERPINB3 (serpin family B member 3)

Gene list: hepatoblastoma
